Disease: Waardenburg syndrome type 4C
Species: Rattus norvegicus
Database: Rat Genome Database disease ontology annotations
Description: A Waardenburg syndrome characterized by pigmentary abnormalities of the hair, skin, and eyes, congenital sensorineural hearing loss, and Hirschsprung disease that has material basis in heterozygous mutation in the SOX10 gene on chromosome 22q13.
Identifier: DOID:0110955
Synonyms: Waardenburg syndrome type IVC; WAARDENBURG SYNDROME WITH HIRSCHSPRUNG DISEASE, TYPE 4C; Waardenburg Syndrome With Hirschsprung Disease, Type 4c Waardenburg Syndrome, Type Ivc; WS4C
Parent terms: is a Waardenburg Syndrome Type 4
Evidence codes: ISO sequence orthology; ISS sequence or structural similarity

Genes annotated directly (1):
- Sox10 (SRY-box transcription factor 10): ISO from CTD; ISO from OMIM; ISS from MouseDO
